# budding cell bud growth

Organism: Saccharomyces cerevisiae S288C
Source: Gene Ontology annotations
Aspect: biological process
Evidence codes: IBA biological aspect of ancestor; IDA direct assay; IEA electronic annotation; IGI genetic interaction; IMP mutant phenotype

The process in which the bud portion of a cell that reproduces by budding irreversibly increases in size over time by accretion and biosynthetic production of matter similar to that already present.

Genes annotated directly (9):
- DCW1 (putative mannan endo-1,6-alpha-mannosidase): involved in, IGI with DFG5 PMID:15470258; IBA; IEA
- DFG5 (putative mannan endo-1,6-alpha-mannosidase): involved in, IGI with DCW1 PMID:15470258; IBA; IEA
- ELM1 (serine/threonine protein kinase ELM1): involved in, IMP PMID:10234786
- GIN4 (protein kinase GIN4): involved in, IGI with REI1 PMID:15107529; IMP PMID:9925642; IEA
- KCC4 (serine/threonine protein kinase): involved in, IMP PMID:9925642; IEA
- NAP1 (histone chaperone NAP1): involved in, IMP PMID:13680156
- REI1 (Rei1p): involved in, IGI with NAP1 PMID:15107529
- RHO1 (Rho family GTPase RHO1): involved in, IGI with UniProtKB:P61586 PMID:8195291; IMP PMID:8195291
- SYP1 (Syp1p): involved in, IDA PMID:19713939

Complexes and other annotated entities (1):
- SYP1 endocytic adapter complex: involved in, IDA PMID:19713939

Further genes annotated to more specific terms (17):
PEA2, STE20, ROT1, CBK1, HYM1, BOI1, BNI1, MOB2, RGA1, SPA2, KIC1, BUD6, TAO3, BOI2, CDC42, SOG2, VPS51

Identifier: GO:0007117
Parent terms: is a growth; part of cell budding
Child terms with annotated genes: budding cell apical bud growth (17); budding cell isotropic bud growth (2)
